# RP11-244K5.1

Organism: Homo sapiens
Source: miEAA, NPInter mature

microRNAs (3):
- hsa-miR-212-5p
- hsa-miR-760
- hsa-miR-874-3p
